Organism: Homo sapiens
Source: Enrichr library Rare Diseases GeneRIF ARCHS4 Predictions
Set type: genes associated with a disease
Resource: https://www.ncbi.nlm.nih.gov/gene/about-generif

Genes (200):
ABCC1, ABL1, ACTN1, ACTN4, ADAM9, ADGRA2, AKT1, ANKRD52, ANO6, ANXA5, APLP2, ARHGEF11, ATP13A3, ATRN, BCAR1, BCL9L, BMP1, CALR, CALU, CAPN2, CAPNS1, CAVIN1, CCND1, CD151, CD248,
CD81, CDC42BPB, CDC50A, CHPF, CHPF2, CKAP4, CLIC4, CLMP, CNOT12, COL12A1, COL16A1, COL1A1, COL4A2, COL5A1, COL6A1, COL6A2, COL6A3, CRIM1, CRTAP, CTNNA1, CTNND1, CYFIP1, DDR2, ECE1, EFEMP2,
EHD2, EIF4G1, EMILIN1, EPAS1, ERF, EVC, EXT1, EXT2, FBN1, FKBP10, FKBP9, FLII, FLNA, FLNB, FN1, FNDC3B, FOSL2, FRMD6, FSTL1, GALNT2, GANAB, GAS6, GNG12, GNS, GPC1,
GPR107, GRINA, HDLBP, HEG1, HTRA1, IGF2R, IGFBP4, IL13RA1, INF2, INPPL1, ISY1-RAB43, ITGB1, ITGB5, JCAD, KIRREL1, LAMB1, LAMB2, LAMC1, LAMP1, LASP1, LATS2, LMNA, LOXL2, LRP1, LRP10,
LRRC59, LTBP2, MAPKAPK2, MARVELD1, MGAT1, MGAT4B, MMP14, MMP2, MOGS, MRC2, MXRA8, MYH9, MYO1B, MYO1C, MYO1E, MYOF, NACC1, NCOR2, NDST1, NFE2L1, NIBAN2, NID1, NOMO1, NOTCH2, NT5E,
NUCB1, OSMR, P4HB, PALM2AKAP2, PARVA, PDGFRB, PICALM, PIEZO1, PKM, PLOD1, PLOD3, PLXNB2, POFUT2, PPARD, PTK7, PTPRK, PVR, PXDC1, PXDN, PXN, RAB11FIP5, RAB35, RAD23B, RCN3, RRAS,
RRBP1, SBNO2, SCAF1, SCARF2, SDF4, SEC61A1, SELENON, SEPTIN9, SERPINH1, SH3BP4, SH3PXD2A, SH3PXD2B, SHC1, SLC12A4, SLC16A3, SLC39A7, SLC4A2, SMTN, SNX33, SNX9, SPSB1, SUPT6H, SURF4, SYDE1, SZRD1,
TAOK2, TBC1D2B, TFE3, TGFBR2, THBS1, TIMP2, TLN1, TMBIM1, TMEM127, TMEM63B, TNS3, TPD52L2, TPM4, TRAM1, TRAM2, TRIO, TSPAN4, TTYH3, UBE2Z, UPF1, VASN, VCL, WDR1, ZC3H7B, ZDHHC5

Gene set: Cartilaginous cancer
